Disease: hereditary spastic paraplegia 3A
Species: Rattus norvegicus
Database: Alliance of Genome Resources disease annotations
Description: A hereditary spastic paraplegia that is characterized by lower limb weakness and spasticity that is generally non-progressive or extremely slow and has material basis in mutation in the ATL1 gene on chromosome 14q22.
Identifier: DOID:0110791
Synonyms: autosomal dominant familial spastic paraplegia 1; autosomal dominant spastic paraplegia 3; autosomal dominant spastic paraplegia type 3; FSP1; spastic paraplegia 3; spastic paraplegia 3A
Parent terms: is a autosomal dominant disease; is a hereditary spastic paraplegia
Evidence codes: IEA electronic annotation

Associated genes (3):
- Atl1 (atlastin GTPase 1): implicated via orthology, IEA based on ATL1 (Hsa), atl (Dme)
- Atl2 (atlastin GTPase 2): implicated via orthology, IEA based on atl (Dme)
- Atl3 (atlastin GTPase 3): implicated via orthology, IEA based on atl (Dme)
